Organism: Homo sapiens
Source: Enrichr library Rummagene transcription factors
Set type: gene sets mined from supplementary tables of open-access papers
Resource: https://rummagene.com/

Genes (11):
NR2C2, RUNX3, E2F6, EZH2, CEBPD, IRF3, SUZ12, USF1, GATA2, MXI1, SPI1

Set: PMC7426400-Data Sheet 1.docx-21-ARID3A ARID3A
Study: PMC7426400
